# positive regulation of autophagosome assembly

Organism: Homo sapiens
Source: Gene Ontology annotations
Aspect: biological process
Evidence codes: IBA biological aspect of ancestor; IDA direct assay; IEA electronic annotation; IMP mutant phenotype

Any process that activates or increases the frequency, rate or extent of autophagic vacuole assembly.

Genes annotated directly (22):
- ATG2A (autophagy related 2A): involved in, IDA PMID:30952800; IDA PMID:31271352
- ATM (ATM serine/threonine kinase): involved in, IDA PMID:37943659
- BECN1 (beclin 1): involved in, IEA
- CHEK2 (checkpoint kinase 2): involved in, IDA PMID:37943659
- ELAPOR1 (endosome-lysosome associated apoptosis and autophagy regulator 1): involved in, IMP PMID:21072319
- LRSAM1 (leucine rich repeat and sterile alpha motif containing 1): involved in, IMP PMID:25484098
- MOAP1 (modulator of apoptosis 1): involved in, IMP PMID:33783314; IEA
- PIP4K2A (phosphatidylinositol-5-phosphate 4-kinase type 2 alpha): involved in, IMP PMID:25578879; IEA
- PIP4K2B (phosphatidylinositol-5-phosphate 4-kinase type 2 beta): involved in, IMP PMID:25578879; IEA
- PIP4K2C (phosphatidylinositol-5-phosphate 4-kinase type 2 gamma): involved in, IMP PMID:25578879; IEA
- RAB3GAP1 (RAB3 GTPase activating protein catalytic subunit 1): involved in, IMP PMID:25495476; IBA
- RAB3GAP2 (RAB3 GTPase activating non-catalytic protein subunit 2): involved in, IMP PMID:25495476
- RALB (RAS like proto-oncogene B): involved in, IMP (happens during cellular response to starvation) PMID:24056301
- SH3GLB1 (SH3 domain containing GRB2 like, endophilin B1): involved in, IMP PMID:21068542; IEA
- SNX18 (sorting nexin 18): involved in, IMP PMID:29437695
- SNX30 (sorting nexin family member 30): involved in, IMP PMID:32513819
- SNX4 (sorting nexin 4): involved in, IMP PMID:32513819; IMP PMID:33468622; IBA
- SNX7 (sorting nexin 7): involved in, IMP PMID:32513819
- TRIM32 (tripartite motif containing 32): involved in, IDA PMID:37943659
- USP33 (ubiquitin specific peptidase 33): involved in, IMP PMID:24056301
- WDR45 (WD repeat domain 45): involved in, IDA PMID:31271352
- WIPI1 (WD repeat domain, phosphoinositide interacting 1): involved in, IDA PMID:31271352

Identifier: GO:2000786
Synonyms: positive regulation of autophagic vacuole assembly; positive regulation of autophagosome biosynthesis; positive regulation of autophagosome formation
Parent terms: is a positive regulation of macroautophagy; is a positive regulation of vacuole organization; is a positive regulation of organelle assembly; is a regulation of autophagosome assembly
Regulates: positively regulates autophagosome assembly
